Organism: Homo sapiens
Source: Harmonizome dataset Allen Brain Atlas Prenatal Human Brain Tissue Gene Expression Profiles
Set type: tissue
Association: gene-tissue associations by differential expression of gene across tissues
Measurement: gene expression by microarray

High expression (1334):
KCNA10, ZSWIM9, LOC79160, OR1L4, ATP1B1, SLC25A47, PAXX, HSPC081, NCAM1, OR8U9, SIGLEC14, SIGLEC5, SF3A2, MXD1, PLIN4, CTSO, ARPC4, RNF217, LOC283683, GORASP2, IDS, ZMAT3, TMEM126A, CCDC7, SMIM11,
CRISP2, LOC151174, TRIM17, MTIF3, LCE3A, GTF3A, IPO13, LOC646517, MRPL36, MACF1, TMEM167A, OR5D16, LOC100132261, OR51T1, AP5S1, SLC22A25, SLC7A1, POMC, TARP, RPSAP9, TSPYL6, TAF10, PDZD11, RPSAP15, COA7,
MCRIP1, CRYGD, MAIP1, PPP2R3C, TMEM183A, KCTD3, LCE1A, SFTPA1, IRF4, PCGF3, C2orf76, GSR, SLC25A27, UFC1, ACP7, WBP1, DOK6, ST6GALNAC6, BBLN, UQCRHP2, KRTAP19-4, LINC01590, WASHC3, STIMATE, BOLA3,
VTI1B, UBE2F, DMAC2L, CTNNBIP1, CBX6, EPB41L3, MED21, RAB39B, DNAJC15, CES2, CEP15, TELO2, PMS2P1, THOC7, RPSAP52, ISCA1, C14orf132, FAM199X, ITGB1BP1, RPL23AP7, ARIH2OS, COA6, BMS1P12, GOLGA7B, TULP2,
ZBTB7A, CST6, NANOGP1, FAM180A, ZNF731P, HTR1F, IMP4, CRYBB2, GLRX5, ZFAND1, NOL12, ARMC10, HRK, ARMC10P1, ENHO, CHRM5, GUCA1A, NOTUM, EGFL6, SLC25A23, HDIP1, MARS2, TMEM207, ZNF592, NTAN1,
TRIM14, CDC26, FGF13, POLR1D, GNG10, SERF1B, IGFL2, ANKRD13C-DT, HSD17B3, PDXP, CMC4, CIBAR1P2, RPS2, PDPK1, IFT20, FASTK, SNRNP25, UCHL3, LTAP1, CALHM6, KLF16, FAM3D, SDS, TJP3, UCK1,
C18ORF21, TACR2, DEF8, NFU1, ULK4, LOC440084, FXR1, C18orf32, PTRHD1, AKR1E2, SPSB2, PIGF, ZNG1F, HYKK, NOPCHAP1, TMEM219, BLOC1S1, CLPP, MNX1-AS1, PRR5, MRPS33, YBX1, BBIP1, ATP5F1EP2, MTLN,
MSANTD3, MRTO4, HAUS2, DCTD, SYTL3, SPMAP1, BNC1, SLC25A51P1, CA13, MAPKAPK5-AS1, AIFM3, CNIH2, CNNM2, FBXL21P, PCDHGA8, LAMTOR1, TXN2, NCR3, SOCS4, HIKESHI, PTGFR, TXNL4A, ZCRB1, LRRIQ4, UBE2D2,
UBE2D4, GBP2, PPP2R5C, BAALC, KCNH3, PMAIP1, DCTN6, CRPPA, VILL, VCF2, POLR2J2, DELEC1, TAFA3, ADAM32, PMS2P3, PACRGL, NAPB, PMS2P9, MCHR2-AS1, LHFPL1, ZNF727, PLEKHM2, IGBP1, LYRM4, PSME3IP1,
ZNHIT3, SYAP1, EEF1A1P12, MAP1A, HINT3, RPS2P32, ADPGK, ASB12, PABPC4, MRPS7, ABHD17AP3, PINLYP, NENF, DAZL, OIP5-AS1, MOCS2, TSLIG1, SERF1A, MT1A, FABP1, MARCHF8, TP53TG1, C22orf39, ZNF331, MAGEA2,
HHIPL2, C1orf50, YKT6, ARV1, POLR3H, GAL3ST4, ACOT11, GAMT, SMIM8, FAM228B, MGAT4B, GPAA1, ABHD17A, WDR62, KLRF1, TOMM7, SLC18A2, GNE, CFAP68, CCDC192, CMPK1, EEF1A2, CLECL1, SPMIP2, ZBED11,
HEXIM2, KCTD15, KRT76, ABHD17AP4, DRG1, HSPBP1, CDK16, KIAA0753, FCRL3, SMR3A, SLC22A4, ESD, ARL16, CXorf65, CETN4P, MYPN, SAMD15, BAGE4, IL1R2, UQCRBP1, HTR3A, ACAD10, FAM149A, MRPL48, CHIA,
ACBD7, MGC45800, BMS1, GATAD2A, TCFL5, LOC100289026, WDR44, LINC02693, TAF9, ANKRD20A12P, ZNF334, SNHG32, FTHL17, MECR, AKAIN1, ENY2, MORN2, EREG, IL17D, HLA-DPB1, FCRLB, ITGA4, ZBP1, DMRT1, CRIPTO3,
ZNF599, ATP5MG, MAGEB2, APOO, LANCL3, LINC00626, ANKRD13A, SNX24, DESI1, CHMP4C, SHISA5, MRPL40, SPATA17, MRPS15, MYL6B, LIN7A, ZNF826P, USF2, CENPBD2P, GTF3C6, SLC25A26, ELMOD2, GNPAT, TFR2, B4GALT2,
TMSB10, COX5A, BCL2L1, PLGRKT, GPR171, PRC1, TRAF3, SGSM2, SNX6, MRPS24, ZBTB8OSP1, NEURL1B, SMIM3, BRIP1, IQCF2, TREML1, SMG1P5, NDUFB5, PNPLA4, RBSN, CHCHD4, RPL23AP53, C10orf55, TOMM5, STRADB,
DUSP12, TAS2R4, CLCN3, JPX, NSA2, BBS5, SMIM14, GTF2A2, KCNAB1, PLK4, COQ6, KIAA0930, DTD2, LCA5L, TRPA1, MMP12, SULT1B1, MYG1, NPM3, CLTRN, KLF4, FBXL9P, PRELID1P1, APOBEC3C, SLC66A3,
ZNG1A, LOC644563, MSH4, STX3, LOC148430, EIF4E3, ALDH2, ZNG1E, LYPLAL1, SHBG, GBP5, CEBPG, UBE2L3, SUPT3H, CDC42BPB, RXRG, MRPL20, MAX, C2orf80, METTL6, CLOCK, OVOS1P, VPS37D, FOXN3-AS2, PIP4P2,
ADGRL4, KMO, COX20, NR2C1, WDR13, KIAA0825, TIMM9, RGP1, PEX16, SULT1A4, ZDHHC3, LOC388955, ABCA8, LCT, SH3BGRL, PPARG, SLC27A5, MYH3, DGCR6L, GUF1, DGCR6, ADORA2B, LOC729859, JPH4, BHMT,
DNAL1, MRPL18, OR2T34, ZBTB46, DIAPH1, KRT16P2, ZNF585B, NUDT3, HIPK4, STX17-AS1, CDPF1, C8orf88, FOXJ3, ZNF853, CYP51A1, BEST1, MAP2K2, CA5BP1, NSMF, ATP5PDP3, PTP4A2, C4orf36, SDHCP2, CIBAR1, TPT1P9,
EEF1E1, IFTAP, LOC100289060, CFLAR, LRP3, MAPKAP1, KLK7, EPHA5-AS1, CWC15, SLCO1A2, PPP1R16A, CHP1, CDIPTOSP, STPG4, SPACA9, CIB2, MST1R, ZNF532, LOC728673, SNHG8, IFT22, SDHC, NT5C3B, NEBL, RPLP0P2,
LRGUK, MPV17, NYAP2, KCNIP2, DUSP3, SPATA42, CRYGA, GNA11, ANAPC16, NRIP3, URM1, ERGIC3, TMA7, NUTF2, LOC100288570, RWDD3, LINC01120, CHCHD5, SMKR1, BTBD16, RWDD1, BRI3, KTN1-AS1, ID3, ELOC,
CYB5R2, FETUB, CDH3, MTERF2, GPR183, LINC01003, SSBP4, CCDC148, RPP40, TARBP2, WDR93, TNFRSF10A, ATP8A1, GVINP1, ZNF33A, SUGT1, IL23A, PDCD4, LETM1, CYS1, ZNF28, HDX, PHAX, S100A10, PMS2P2,
SNPH, TMCC2, ERICH4, CCL2, PDCD5, IDH3G, CTXN2, LOC442293, B3GAT1, SDHB, MBLAC1, KRTAP20-2, MYL5, CILP, KCNQ1DN, LOC100130100, PPP1R3C, ASPG, KPRP, LOC407835, LIN54, HIGD1A, TMCO4, ZBTB4, OR4C11,
EEF1G, STAG3L4, C4orf33, GMPR2, PARD6A, CCNH, FGF1, GPATCH11, ZNF770, WSB2, NR2F1-AS1, RAPGEF1, NDUFAF4, PKP2, LOC100131510, UBFD1, NRN1L, SLC25A52, GTF2H3, MIF, TMEM106C, ZNF227, FAM204A, MYL3, KLHDC4,
LOC342541, TEX12, CLIC5, LITATS1, TAF1D, PGAP6, RUBCNL, ABHD8, PPP1R3G, CBY3, TNNC1, RACK1, RNF2, APOL5, LYPD6B, RSPO1, NDUFS5P7, ZNF271P, UPRT, ZNF883, ADAMTS20, RTL1, PCDHGB3, B3GNT3, ETFRF1,
TRAPPC13, NDUFB4, RAP2C, SMG1P2, SASS6, IPO7, COPS9, RPL31, ZNF641, HPCA, CCDC106, KCNN1, BCO2, LOC100240735, DLEU7, BCS1L, DACT3, PLB1, PON1, UNC80, CENPS, UTP4, UBXN8, BTC, GSPT1,
DYTN, BEAN1, CYP46A1, LOC100133091, H3Y1, LCK, CSF3R, HOXB13, RPGRIP1, RARRES1, ZNF780B, GP1BB, ARL3, PFDN5, ADAMTS17, LYPD6, LOC494141, SLC25A6, ALLC, STAT5B, USB1, ZNF880, SMCO3, WNT8B, FAM86B3P,
MSRA, PQBP1, SLC25A16, IL17B, CERKL, PRLR, COX16, ZCCHC2, SENP8, TAF13, SPIN2B, TSTD1, TMOD2, TDP2, CD99P1, CXCL14, UBAP1, FGF7P6, CDKL1, TNS3, AP4S1, MSH3, DRC12, FAM151B, EIF3J,
DALRD3, BAGE3, GTF2H2B, CIMIP6, SMIM10, SNORD81, TIGD4, POLR2I, GAS5, UBE2D3, LOC100130746, CERS3, PSMB5, KRABD5, CAV2, NDUFA11, IL24, SYCE1, IYD, TDRP, POPDC3, SUMO3, HSPE1P7, COL25A1, CFB,
FAM25A, RBAKDN, UFM1, STK32A, ASAH2, CDV3, TRPT1, CCDC90B, SLC25A51, PSMG3-AS1, LPIN1, ARMS2, FLJ44635, CROCCP3, EIF1P3, LYRM9, SNHG10, SUGT1P1, AGPAT3, TMOD4, BNIPL, CISD3, ADGRE2, CDKL4, HYAL1,
IRF3, S100A8, ASB9, FAM229B, LOC728485, TIMM21, C9orf43, RCOR1, INO80E, LSM3, LYRM1, NAA80, SMIM29, B3GALNT2, ADISSP, MCUR1, CIDECP1, NRTN, CRYBB2P1, SYCP2, NUPR2, CHLSN, LIMS2, UQCRB, PRR32,
MRPL21, RAB11FIP3, DUSP22, ACACB, FBXO41, HIGD2A, TRIM47, PIERCE1, TADA3, ADAMTS2, RPL3, LINC03042, NDUFS4, BOLA2, DNAJC25-GNG10, ARHGEF4, LSM6, HCG27, ACYP2, TLE5, ZNF17, WEE2-AS1, RANBP3L, ZNF639, ZNF665,
ZNF80, SPTY2D1, FAM225A, TOMM40L, GCSH, PPA1, TPGS1, HCN4, NDUFB6, BORCS7, C8orf44, NR5A1, S100A7, MCM9, RNASE2, HHAT, ATP5ME, TRAF7, KRT72, DNAJC12, PAWR, CCDC85C, PHKA1, C1QTNF3, POMZP3,
PACS2, LOC100507530, ADRA2C, TXNDC9, CCDC167, PEDS1-UBE2V1, ATOX1, RAB43, ARRDC1, LETMD1, FBXL15, FAM86JP, RAP1A, AKTIP, SEC61G, LOC645195, LOC100133315, TPT1P4, ZBTB37, RAB4A, PPP1R3F, SGSM3, PHOX2B, GNA12, LIN37,
TPRG1, ZNF326, MVB12B, B4GALNT4, MPP4, DYM, RETSAT, DBI, STK16, DPH2, PDE5A, TMEM126B, ANKDD1A, GZMA, MRPL57, LCE1B, TDRD3, AKIP1, LOC346329, C12orf71, GPR160, BRK1, BLID, RNF125, NMB,
CDK2AP2, YARS2, DZANK1, FIS1, TMX3, TCF20, ATP5PF, GNG4, SPMIP8, COL6A6, GTF2F2, VBP1, ADIPOR2, IL1B, NEGR1, LOC729839, MYOC, GFOD3P, KLHDC3, MUS81, PRTG, GLRX2, DCAF11, GLIPR2, COQ7,
NOD1, LZIC, CCDC3, CDH20, ZNF672, SELENOW, JAML, LOC644083, IGKV1D-8, CSAG4, PPP1R42, SPN, GTPBP8, TASP1, TATDN1, PALS2, SLC16A4, SPACA6, ATF7, DIPK2B, HECTD2, UROS, SUCLG1, COX4I1, NFXL1,
LOH12CR2, TNN, EMCN, PAM16, ATP9B, SPAG7, KRABD3, SFTA3, HSPB9, LOC401913, ZC3HAV1, SCMH1, VPS37B, ACER3, TMEM63A, PTCRA, P2RX6P, MRPL42P5, DUSP19, ZNF696, KGD4, LINC00472, DDT, PDCD2, DAP3,
OR10K2, MAPK10, YDJC, ATP6V0E2, ITGA5, TATDN3, FLJ43681, NDUFAF3, FAM86B1, SNX21, COMMD7, UBE2V2, ETHE1, AK4, FBXW5, ZNF528, ZNF605, RNF138, IFI27, KRTAP17-1, LBX1, HNMT, NEK9, VXN, MGMT,
CD4, GIMAP2, SPINK2, UQCC5, COL22A1, AGBL5, GPD1L, IGF1, TMED10, ITGAE, NICOL1, TUFM, APOH, ZNF285, COA5, SBF1, MARCHF4, SPATA6L, ECPAS, ATP5MF, ABHD17B, ALDH1L2, TAFA5, WDR24, UQCRFS1,
TSC22D4, SLC51A, LOC646626, SOCS1, SMARCD3, CA4, MLF1, YWHAEP5, RNASEH1, PPP1R11, ZNF215, NDST1, SLC25A5-AS1, STARD7, NDUFA12, NANOS3, BLOC1S2, FN3K, SLC46A2, LOC389607, MASP1, TBCA, TIPE3, SAAL1, AWAT2,
RAD1, LDHAL6A, PLSCR5, TIMM10B, GGPS1, FDX1, POLR1E, ABI1, POLD2, NTPCR, NLE1, OR6N1, SULT1A1, RPS10P7, GIMAP7, NDRG3, RIPK1, GOLM2, FAM182B, ME2, CFAP97D1, FMO5, UQCRHL, DNAH9, DYNLT2B,
MYO5A, AGT, CD96, CLSTN3, SNX27, RB1CC1, LPO, BEND6, HAPLN1, CADPS2, TRMT1, COX10, SULT1E1, HOXA6, FAM238C, ZNF560, LGALS4, TRPM8, CHST7, EIF3F, ECHDC1, DDA1, STK25, LINC00632, GPC3,
MRPL33, NMRK1, SH3GL3, LATS2, TEX56P, HDDC2, LOC100132658, PRDM10-DT, RPF2, C19orf53, RBFOX2, C9orf85, ZNF829, ZDHHC13, ATP5MC1, MRPS14, BMP8A, COMMD3, HLA-F-AS1, FRMD4B, NACC1, TRIM35, MATN1-AS1, FAM209B, UFD1,
GJC2, ICAM5, IQCJ, SPATS1, FTH1, STXBP3, ARL9, MAN1A2, ARHGDIA, SELE, IDNK, C11orf71, NOP14, FAM24B, CACNA1H, NKX2-8, ANKRD20A8P, GUK1, IGFALS, SLC39A8, FSCN2, ZNF160, TCP11, CA2, DEUP1,
PTPN14, NPIPB8, RANGRF, NECTIN1, OCIAD2, TNFRSF1A, VWDE, TUBG2, NDUFAF8, JPH3, AGPAT5, PYROXD1, RAB15, TANGO2, SURF1, MAFG, SMIM10L2A, ACSM1, NR1H3, TLE2, RNF157, LOC645166, SLFN12, SNAP25, SRSF12,
GPR139, PCBP1-AS1, HOGA1, SPIN2A, SAMD1, KLK5, SFT2D1, PROK2, XPNPEP1, EPB41L4A-AS1, LOC100128174, XTBD1, UQCR11, ASB1, KATNAL2, HAR1A, GNAL, TGFBI, RPL26L1, NAALAD2, GET3, EMC3, LASP1, OASL, NOMO2,
USP30, PHLDA3, TMEM116, GALNTL5, MAP3K10, DRAM1, LOC100287869, NEURL1, PSMD6, R3HDM2, PIGP, APOE, INTS1, CRACDL, MSANTD2, CNIH1, CTRB2, ABCC3, LSM12, KHDC3L, PKDREJ, MKKS, KRTAP10-1, CLDN2, FAM8A1,
EEF2, CASP3, TMEM9, AKIRIN1, ANKRD20A9P, TNRC6C, CATSPERD, ANKRD45, KRT222, PCGF6, CSNK1G3, CASC15, AADAT, SMIM19, PRR7, CDK10, NDUFV2, MBTPS2, SPX, MMS19, PRO2012, DNASE2B, SLC67A1-AS, EXTL1, IFNAR2,
IL17RB, DLGAP2, GOSR1, FAM86DP, NAXE, CLXN, LINC00207, ABHD15, EOGT, HCG4, LCN2, GLRX, NDUFS5P2, THNSL1, TCEAL7, PMS2P4, SAP18, NABP2, DVL1, RCHY1, ELOVL7, ARL11, SLC25A5P1, CHUK, UGGT1,
COPS5, S100A13, JTB, PRKCQ, UBTD2, PLPP4, ZBTB25, DGKZ, ARSF, IL17RD, HEPACAM, USP27X-DT, WTIP, ANKRD23, ATP9A, LRRN4CL, CNGA3, PPME1, DBNDD2, STAT4, QTGAL, RPL12, ZNF534, C12orf75, ANKAR,
LRRC17, PSPH, CCP110, MBOAT2, PLA2G4C, TEX15, PNKD, CALN1, CA8, ECSIT, WIF1, SLC6A4, VSTM4, SH2B3, TUSC2, GPS2, PCCB, RSU1, CARF, DMBT1, SLFN13, ADCK5, JMJD4, CPLANE1, FTL,
ST20-AS1, NDUFA5, ATP13A4, SMIM20, DNAJC19, ZNF771, SLC39A2, LOC100128922, SAMD14, SLC39A4, APP, ZNF726, CYTL1, EXOSC1, MRRF, TNFSF15, DBX2, TXNL1, CYSTM1, LINC02210, NAA38, CST5, NTS, CINP, HOATZ,
ERICH2, SRGN, PRKACG, MRPL44, DEMA1, MT1H, GPR63, DENND4B, CFAP47

Low expression (279):
RGMB, ZNF417, C7, CCDC40, OTOP2, ADRB1, HIPK1, RNF187, VGLL2, PDCD1, YTHDF1, LOC100287825, OR2T33, OTC, KDM5D, GPR25, KASH5, LINC02076, ACBD3, COQ8A, LOC440570, TARDBP, C5orf24, BBS9, GPR135,
HCG22, SLC13A2, LCN9, UNC5B-AS1, CYP2A13, AQP8, MYL9, PLA2G12B, USP9X, NYNRIN, ENO4, LOC100130987, IGSF9B, PATL1, PUM1, UGT2B17, OR4A15, SLC4A1, CYB561D1, KIR3DL3, SLC29A2, DND1P2, FTO, SYNGAP1, OR4D11,
CXCR5, SLC43A1, TMIGD2, ANKRD33, PRAM1, SPDYE1, RXFP3, IGSF23, IFT140, FAM3B, UPF2, PRF1, RNF149, NLRP1, NCAM1-AS1, GPR32, CD86, IRF2BP1, GPATCH8, VN1R5, ZNF683, UBASH3B, OR8H1, TUT4, VAPB,
PLVAP, GABRP, ASMTL-AS1, IRGM, ZNF584, VHRT, WNT2B, TNNI1, GAFA1, IL17REL, NPC1L1, ZNF773, SLC35G1, SPDYE5, VCX3A, CLINT1, DPPA5, TAOK1, NCF1C, TLK2, CHPF2, HSPA9, GRWD1, GALNT10, ASH1L,
DDX27, GALNT6, DOK7, KRT83, SLITRK5, CD37, ZCCHC8, ADGB, LAX1, CKAP4, TRPM5, OR7G2, ACTRT1, OR51D1, RHEX, SPATA3, OLMALINC, MPHOSPH8, FAF2, SART3, PATL2, PKD1P1, HMGB4, PRPF4, DBX1,
CACNA1F, SLC4A8, ZFP2, TAS2R14, WFS1, TAS2R9, PLBD2, CWC22, AMELY, OR9G1, GOLGA8A, CCL14, SPPL3, LAMC2, ATRN, NPAP1, MAT1A, NANOS2, LOC100132304, TMEM171, SPINK4, FCGR2A, USP51, M6PR, DPRX,
KRT35, OR2A12, PDK2, KRTAP5-2, PLAC8L1, ZNF202, CCDC87, GPBP1, TM6SF1, NUP133, PGAP3, IKBKG, USP28, USP15, GLG1, CDHR2, LINC00602, LCN1, LYG1, QRICH1, ATP13A3, NTMT2, SUFU, MAPK8IP3, MRGPRX4,
DOT1L, TRIM64B, ZNF263, GPR179, RGPD1, BICC1, TGOLN2, DDX1, DNAJC25, ZNF251, PICSAR, MUCL1, MTERF1, NAT10, ZBED4, FLJ23867, FUT6, PIGV, AGXT, OR10A6, GRK7, HSFX1, VPS37A, SLC5A5, EMC1,
FGD2, GTF3C4, PRTN3, ATOSA, OR1D2, LRRIQ3, CR1, ABCA12, TMEM245, SLC45A2, LINC00588, HSPA13, CYP1B1-AS1, TMEM31, TSLP, TMEM259, AEBP2, LCE2D, ADAM23, RBBP4, SLTM, ANKK1, SLC22A14, ACSM5, ALOXE3,
CTSB, HMX1, FADS6, RASA1, TOR2A, GREM1, CFAP299, RAB3GAP2, RASA3, ZXDB, UPF1, PLA2G2D, VPS35, FMO1, ARID2, BTBD18, OR52K2, SLC6A17, ITIH1, NMUR2, ISLR, C4BPB, RBM28, S1PR2, FAM117B,
FOXD1, MICU1, ANG, OR2M3, DYNC2I1, CEP120, MATN1, OR8J3, DAPK3, PAFAH1B1, PDCD11, CRNKL1, ZNF264, INSR, PKP1, SIN3A, PDCL3P4, EPOR, FLJ31715, AKAP17A, SLC6A9, CCDC187, PRRX1, SUSD6, LAMA5,
C4BPA, CLDN12, SUPT20HL1, ESRRB

Gene set: stratum radiatum of rostral CA1
